# L-methionine catabolic process

Organism: Homo sapiens
Source: Gene Ontology annotations
Aspect: biological process
Evidence codes: IMP mutant phenotype

The chemical reactions and pathways resulting in the breakdown of L-methionine.

Genes annotated directly (1):
- MAT1A (methionine adenosyltransferase 1A): involved in, IMP PMID:10677294

Identifier: GO:0009087
Synonyms: methionine breakdown; methionine catabolism; methionine degradation
Parent terms: is a sulfur amino acid catabolic process; is a L-methionine metabolic process; is a amino acid catabolic process; is a proteinogenic amino acid catabolic process
